# axon guidance

Organism: Homo sapiens
Source: Harmonizome dataset GO Biological Process Annotations 2025
Set type: biological process
Association: gene-biological process associations from curated gene annotations
Measurement: association by literature curation

The chemotaxis process that directs the migration of an axon growth cone to a specific target site in response to a combination of attractive and repulsive cues. (Gene Ontology, GO_0007411)

Genes (153):
NEXN, SEMA7A, TRIO, SEMA3E, EPHB3, DPYSL5, PTPRM, WNT5A, KIF5A, PTPRU, CHN1, DSCAM, RELN, PTK2, GDNF, NTN3, CYFIP2, EPHA4, SLIT2, KIAA1755, CNTN4, EFNA4, EVL, EFNA5, VASP,
PALLD, EPHB2, EFNA1, SEMA3G, CXCL12, L1CAM, EPHA8, EFNA2, SHH, SEMA3B, RPS6KA5, NFASC, DRAXIN, CDK5R2, NEO1, EFNA3, UNC5A, NTN4, EFNB2, PLXNA3, EPHA3, SEMA3A, SEMA6A, DCC, VEGFA,
EPHA5, ARHGAP35, PLXNA4, BDNF, PLEKHG4, LHX1, NPTN, ADAM17, ARHGEF25, SEMA4C, TNR, EPHA10, SEMA4B, PTPRJ, VANGL2, NRCAM, NOTCH3, PLEKHG4B, NCOA3, NOTCH1, OPHN1, POU4F2, LZTS1, CYFIP1, SEMA4D,
EPHA6, SIAH1, EFNB3, SEMA3C, IGSF9, LGR6, LYPLA2, CNTN5, SEMA4F, NRXN3, SEMA6B, ALCAM, KLF7, EPHA7, CNTN1, DSCAML1, RYK, SOS1, FYN, CNTN2, NCAM1, KALRN, ANOS1, LGI1, KIFC2,
SEMA3F, SEMA6D, EPHB1, SLIT3, NFIB, NRP2, RNASE1, SCN1B, CNTN6, SEMA4G, GLI2, BOC, KIF5B, DAG1, GAP43, SEMA6C, NRP1, SEMA4A, SEMA3D, BSG, FEZ2, ARHGEF40, KIF5C, FZD9, TUBB3,
ROBO3, EFNB1, PTPRH, CELSR3, RET, PRKCQ, MYPN, EPHB6, NTN1, USP33, CDK5R1, ARK2C, MYCBP2, PLA2G10, EMB, ROBO4, SEMA5A, OTX2, SMOX, ENAH, SEMA5B, UNC5D, UNC5C, UNC5B, ROBO2,
NOTCH2, NRXN1, NELL2

Link: http://amigo.geneontology.org/amigo/term/GO:0007411
